Organism: Homo sapiens
Source: Enrichr library Rummagene signatures
Set type: gene sets mined from supplementary tables of open-access papers
Resource: https://rummagene.com/

Labelled up (673):
ABCC3 ABCC4 ABCG2 ABLIM3 ACHE ACP1 ACP5 ACSL6 ACTR10 ADD1 ADD2 ADIPOR1 AGBL5 AGO2 AHSP AIDA AK1 AKT1S1 ALAD ALAS2 ALDH5A1 AMFR ANK1 ANKH ANKRD9
ANP32B ANXA1 ANXA3 AOC1 AP2A1 AP2B1 AP2M1 AP2S1 APOBEC2 AQP1 ARF1 ARG1 ARHGEF12 ARHGEF37 ARL4A ASCC2 ATG9A ATOSB ATP1B2 ATP5F1B ATP5F1E ATP5F1EP2 ATP5MG ATP5MGL ATP6V0C
ATP6V1D B4GALNT3 B4GALT3 BABAM1 BAG1 BAG6 BBOF1 BCAM BCL2L1 BCL2L13 BIRC2 BLOC1S1 BLVRB BMP2K BNIP3L BPGM BPI BRD4 BRK1 BSG BTF3 CA1 CA2 CAMP CAPN5
CARM1 CCDC124 CCDC91 CCNDBP1 CCNI CCS CD151 CDC16 CDC34 CDIPT CDKL1 CDKN2D CEACAM1 CEACAM21 CEACAM5 CEACAM6 CEACAM7 CELF3 CETN2 CHID1 CHIT1 CHMP4B CHMP4BP1 CHPT1 CHST2
CISD2 CIZ1 CLEC12A CLK3 CLTB CLU CMAS CMBL CNIH3 CNPPD1 COPS2 COPS3 COX6B1 COX7C CPEB4 CR1 CR1L CRAT CREB3L1 CREG1 CRISP3 CSDE1 CTNNAL1 CTSB CTSE
CUL4A CYB5A CYB5R1 CYB5R3 CYSTM1 DAP DCAF10 DCAF12 DCAF6 DCUN1D1 DDB1 DMTN DNAJA1 DNAJA4 DNAJB2 DNAJC6 DNM1 DOHH DPCD DPM2 DYNLL1 DYRK3 E2F1 E2F2 E2F4
ECSIT EGFL7 EIF1 EIF1B EIF2AK1 EIF3J ELL2 ELOB ELOF1 EMC3 EMID1 ENDOD1 ENTPD5 EPB41 EPB42 ERFE ERMAP ESAM ESPN FAH FAHD1 FAM117A FAM20A FAM20B FAM89B
FAXDC2 FBXO7 FBXO9 FCER1G FECH FGFR1OP2 FHL2 FIS1 FKBP1B FKBP8 FLACC1 FLCN FN3K FOXO3 FOXO4 FRMD3 FRMD4A FTH1 FTL FUNDC2 FURIN FZD5 FZR1 GABARAP GABARAPL2
GADD45A GAS2L1 GATA1 GBGT1 GCAT GCLC GDE1 GET3 GFI1B GFOD2 GFUS GHITM GID4 GID8 GLRX5 GLUL GMPR GNA12 GNAS GON4L GP1BB GPR146 GPS2 GPX1 GPX4
GRB10 GRINA GSK3A GSPT1 GUCD1 GUK1 GYPA GYPB GYPC GYPE H1-0 H2AC25 H2AJ HAGH HBA1 HBA2 HBB HBD HBE1 HBG1 HBG2 HBQ1 HDGF HEBP1 HEMGN
HEPACAM2 HIGD1A HK1 HMBS HP HPR HPS1 HPSE HSP90AA1 HSP90AA4P HSPB1 HTRA3 IFI27 IFI27L1 IFI27L2 IFIT1 IFIT1B IFRD2 IFT52 IGF2 IGF2BP2 INPP5K ISCA1 ISCU ITGA2B
ITGB3 ITGB4 ITLN1 ITLN2 ITSN1 JAZF1 JTB KANK2 KAT2B KCNH2 KEL KIFC3 KLC3 KLF1 KLHDC8A KRT1 LAMTOR5 LANCL3 LGALS3 LHFPL2 LHPP LILRA5 LMOD1 LRRC2 LRRC75A
LTF LYL1 LZTFL1 MAF1 MAOA MAP1LC3B MAP1LC3B2 MAP2K2 MAP2K3 MAP2K7 MAP3K20 MAP4K5 MARF1 MARK3 MBNL3 MBOAT2 MCEMP1 MCOLN1 MED25 METTL9 MFN2 MFSD2B MICAL2 MICALL2 MIIP
MIMS2 MKRN1 MKRN4P MMP8 MOSPD1 MPC2 MPP1 MRC2 MTURN MXD4 MXI1 MYL4 MYL6 MYL9 MZT2A MZT2B NAIP NAPA NCOA4 NDUFA2 NDUFAF3 NEDD4L NFE2 NFIA NFIX
NINJ2 NME4 NPL NPRL3 NSUN3 NTAN1 NTSR1 NUCB1 NUDT1 NUDT4 OAZ1 OAZ2 ODAD4 ODC1 OPTN OR2T12 OR2T33 OR2T8 OR2W3 ORMDL3 OSBP2 OST4 PA2G4 PAQR9 PBX1
PCGF5 PCSK1N PCSK6 PCTP PDCD10 PDE2A PF4 PF4V1 PFDN5 PGF PHOSPHO1 PIGC PIGQ PIM1 PINK1 PIP4K2A PIP5K1B PITHD1 PLEK2 PLVAP PNP PNPLA2 POC1B POLL POLR1D
POLR2J POLR2J2 POLR2J3 POMGNT2 PPA1 PPBP PPDPF PPM1A PPME1 PPOX PPP2R5B PPP6R1 PRDX2 PRDX5 PRDX6 PRKAR2B PROS1 PRR5 PSG1 PSG3 PSG4 PSG6 PSG7 PSG8 PSG9
PSMD9 PSME4 PSMF1 PTMS PTPA PTPRF PTRHD1 PTTG1 PTTG2 PTTG3P R3HDM4 RAB11B RAB13 RAB2B RAB3IL1 RAB6A RAB6B RAB6C RAB6D RAD23A RALBP1 RAMP3 RANBP10 RAP1GAP RBM38
RBX1 RCOR3 RETN RETREG2 REXO2 RGCC RGS10 RGS6 RHAG RHCE RHD RILP RIOK3 RIPOR3 RMND5A RNF10 RNF11 RNF123 RNF14 RNF182 RNF187 ROGDI RPIA RPL11 RPL21
RPL23 RPL26 RPL26L1 RPL31 RPL7 RPL9 RPS3A RRAGB RSU1 RUNDC3A RWDD1 RXRA S100A8 S100A9 SACK1A SAMD14 SEC14L4 SEC62 SELENBP1 SELENOK SELP SERF2 SERINC2 SESN3 SFRP2
SFRP5 SGIP1 SH3BGRL SH3BGRL3 SH3GL1 SHARPIN SHISA4 SHISA7 SHLD1 SIAH2 SKP1 SLC14A1 SLC1A5 SLC22A23 SLC22A4 SLC25A37 SLC25A39 SLC2A1 SLC38A5 SLC43A1 SLC48A1 SLC4A1 SLC66A2 SLC6A19 SLC6A8
SLC6A9 SLC7A5 SLFN14 SLPI SMIM1 SMIM24 SMIM5 SMOX SNCA SNX15 SNX3 SOX6 SPARC SPECC1 SPTA1 SPTB SRRD SRSF8 SRXN1 SSBP3 ST13 ST13P4 ST13P5 ST3GAL1 ST6GALNAC4
STAU1 STK11 STMP1 STOM STOML2 STRADB SVBP SWT1 TAL1 TANGO2 TAX1BP1 TBC1D22B TBC1D25 TBCEL TCF3 TCP11L2 TENT5C TERF2IP TESC TFDP1 TFDP3 TFR2 TGFB1I1 TGM2 THEM5
THOC7 TIMP1 TK1 TLCD4 TLR5 TMA7 TMA7B TMC5 TMCC2 TMEM14B TMEM14C TMEM14DP TMEM14EP TMEM158 TMEM183A TMEM183BP TMEM63B TMEM86B TMEM92 TMEM98 TMEM9B TMOD1 TMPRSS9 TNS1 TNXA
TNXB TOMM7 TOP1 TPGS2 TPM1 TPT1 TPT1P8 TRAK2 TRAPPC5 TREML1 TRIM10 TRIM58 TRIP12 TROAP TSPAN5 TSPAN7 TSPO2 TUBB2A TUBB4B TUBG1 TXN TXNRD2 UBA52 UBAC1 UBALD1
UBALD2 UBAP1 UBB UBE2B UBE2F UBE2H UBE2O UBL5 UBL7 UBXN6 UCP2 UQCR11 UQCRH UQCRHL UROD USP12 USP32 USP6 VCF1 VSTM2L VTI1B VWCE WASF2 WBP2 WDR13
WDR26 WDR45 WDTC1 WIPI2 WNK1 XK XPO7 YBX1 YBX3 YIPF2 YIPF6 YOD1 YPEL3 YPEL4 YY1AP1 ZBTB44 ZDHHC2 ZDHHC3 ZER1 ZMAT2 ZNF23 ZNF653 ZRANB1

Set: PMC9153011-advancesADV2021005360-suppl1.xlsx-FANC-FDR 0 05 UP N 710
Study: PMC9153011
